Organism: Gallus gallus
Source: miRDB v6.0
Method: targets predicted by MirTarget, scored from 50 to 100; a score above 80 is most likely real

Predicted targets, score 80 to 90 (60):
BEND3, XKR6, PLIN2, CCNC, RASGRP3, CHFR, PFKFB2, CTSE2, SCN2A, PIH1D2, STRN3, TBCC, SLC35F1, C6orf62, ATN1, KLHL9, PRKCI, RAD23B, CBP2B1, WASF3, TSLIG3B, SH3YL1, EPB41L3, NFIB, ERN1,
SLC25A37, MESDC1, B9D1, CACNA2D1, NEXMIF, SLAIN2, ZDHHC6, IL1RAP, SERTAD4, KPNA3, CCL20, RC3H1, SNX19, ANKRD13A, ELL2, RASL11AL, PGR, ANKDD1B, PRKAR1B, RCOR1, LIN7A, ABHD2, NPR3, PTPRT, AK5,
ADH1C, ABCB7, PTPN3, MTA3, KLF12, LMNAL, MATN1, TRAPPC10, ERRFI1, TSPAN32

Predicted targets, score 90 to 100 (22):
YPEL5, FNDC9, PIK3CD, SOX1, SLC31A1, RBFOX1, GPBP1L1, RPL39L, RHOA, TTBK2, FYTTD1, NEXN, ADAMTS20, CBP1A4, TCF7, PLS1, SIDT1, DR1, CABIN1, PENK, SPTBN1, TMEM125

Transcript models since retired from RefSeq, score 80 or more (82):
XM_015276841, XM_004949410, XM_015280558, XM_015296788, XM_004946993, XM_015296783, XM_015296784, XM_015293881, XM_015297001, XM_015294110, XM_004934974, XM_015299182, XM_015287355, XM_015294589, XM_015276838, XM_015280079, XM_015290539, XM_015290537, XM_015299183, XM_015280081, XM_015297451, XM_015290532, XM_003642056, XM_004946990, XM_015295223,
XM_015299192, XM_015276842, XM_004946986, XM_015297719, XM_015283352, XM_015287631, XM_416117, XM_004949382, XM_015284547, XM_004937342, XM_015276839, XM_015299459, XM_015286683, XM_015294593, XM_015276845, XM_015300482, XM_015292523, XM_015276844, XM_015294111, XM_015290534, XM_015290538, XM_015289631, XM_417344, XM_015289634, XM_015280708,
XM_004945336, XM_015280562, XM_015288323, XM_015280082, XM_015276843, XM_015296785, XM_015282565, XM_004944816, XM_015290541, XM_015282570, XM_004937341, XM_015280093, XM_015290536, XM_004945338, XM_015280559, XM_015280077, XM_015290540, XM_015294595, XM_004945340, NM_204265, XM_015296786, XM_015289635, XM_015292524, XM_015294113, XM_004949600,
XM_015294594, XM_015280560, XM_015290535, XM_015276840, XM_015289633, XM_015280557, XM_015282582

microRNA: gga-let-7l-3p
